Organism: Homo sapiens
Source: KEA3, ARCHS4.coexp library
Content: genes co-expressed with the kinase across public RNA-seq samples

Co-expressed genes (300):
KCNT1, WTIP, BEX1, ZSCAN30, PPP2R2B, NME1P1, SLC14A2, BTBD19, HPCAL4, SCN2A, PSD3, SYT16, CPE, TPPP, MAPT, MTURN, PHF24, IGFL4, LONRF2, ASPA, CCDC122, ZNF670-ZNF695, GRIN2A, PEX5L, MYLK3,
GRAMD4P3, ATCAY, KCNA2, CLASP2, CADM2, PEAK1, CACNA1A, FGF13, SCAMP5, TTBK1, SHC4, FBXO15, CFAP69, CREG2, NFASC, DISP2, SYN2, UNC80, GABRA3, RIMS3, AKR1B15, SPATA6L, CYP46A1, NALCN, NTRK3,
PDZD7, SYN1, DNAJC6, MAPK10, ATP8A2, DOC2A, ZNF471, OR6N2, ANK3, RUNDC3A, EML6, RASEF, PTPRN2, UNC13A, ADAMTSL3, ACOT11, CAMK1D, PKD1L2, ADAM22, RGS7BP, CACNB4, SLC12A5, MAGI2, SEC14L5, RNFT2,
RPH3A, FAM228B, AK5, KIAA1549L, ZBTB8B, ZNF365, TMOD2, CA5A, SH3GL2, HLA-V, ATP1A3, IGLV3-7, IDS, GSTO2, IQSEC3, NRXN3, KIF5A, NAV3, ARHGEF9, CNKSR2, ZNF624, PACSIN1, ZNF483, BSN, SLC4A10,
ERC2, SULT4A1, FAM135B, PPIAL4G, GRIN2B, HECW1, CAPS2, TMEM130, DYNC1I1, KCNC4, FSIP2, DAAM1, AP3B2, REXO1L1P, CPLX2, WDR17, STXBP5L, ODF2L, PHYHIP, FRRS1L, ARHGAP32, CAMK2B, ANKS1B, TMC2, TOGARAM2,
GALR1, ANK2, ASB3, WDPCP, PLCB1, ZNF891, ADCY1, TMEM182, SYT5, PNMA2, SVOP, UNC5A, HNRNPA1P54, SLITRK4, PCDHA4, SLC17A7, RAB6B, UNC13C, KCNA1, NEGR1, SRD5A1, SRRM4, PDE10A, GPR137C, TEX9,
PREPL, STXBP1, CLN5, DLGAP1, PGBD5, CTNNA2, DGKB, DOCK3, ZNF382, SYP, PGBD4, NAPB, RPAP2, ATXN3, KCNV1, CACNG8, KALRN, HTN1, LSAMP, TPH2, CALM1, RBFOX3, PCLO, MAS1, RBFOX1,
FAIM2, PRRT2, CELF4, RAPGEF4, AP4S1, RAB3C, TTC7B, MIPOL1, CTNND2, DPP6, HCN1, DLG2, ADAM32, AAK1, TRMT9B, SV2B, SLC6A17, EFCAB6, ATP2B2, APBA1, OPRD1, ATP9B, KCNJ6, RIMS2, KIAA1328,
ASTN2, MYT1L, ACBD7, MAPK8IP2, SCN8A, GRM5, CNTN1, DNM1, SHC3, KIR3DX1, ATP2B3, TCAF2, CADPS, NMNAT2, B3GAT1, DIRAS2, STX1B, GABRB3, FAM221A, SLC7A14, CALN1, ZNF585B, SPTBN4, CCDC144A, NDRG4,
SV2A, MAP2, SCN2B, MCF2L2, FRK, ST8SIA3, MFSD6, SEPTIN7P2, INO80C, GAPDHP34, GABBR2, TCF23, ZNF333, SLC8A2, FBXO44, SCLY, CCDC125, MROH7, TMEM212, CAMK2A, SPATA4, ACSL6, SRCIN1, KCNJ9, CHD5,
PCDHB1, OLA1P3, ZNF793, SNAP91, GABRA2, OPCML, GNAO1, RPS6KA5, PPP2R2C, ADCY2, NPFFR1, MGAT4C, CACNA1D, SCN3B, SLITRK5, RBM22P2, TIGD1, SSTR2, KIF1A, GADL1, KCNB1, PAK3, ARNT2, GFOD1, PPFIA2,
PITPNM3, FRMPD4, RIMS1, SCG3, ZNF713, CYB5R5, RASGRF1, GRIN1, XKR4, CCDC30, ARFGEF3, CDKL5, CSRNP3, PNMA8B, NXNL2, CEP43, FUT9, CYSLTR1, SAMD12, INTU, CCDC169, MAP1A, SHISA9, EFCAB12, JPH4

Kinase: KSR2 (kinase suppressor of ras 2)
